# GOBP_RESPONSE_TO_PROGESTERONE

Organism: Mus musculus
Source: MSigDB 2026.2.Mm, GO biological process

response to progesterone

Members (35):
Csn1s1, Src, Ccl2, Cav1, Acod1, Cbr1, Abhd2, Oxt, Fosb, Mbp, Sox10, Yap1, Gpi1, Cbr1b, Ptger2, Ncoa2, Vps54, Nr1h3, Tgfb2, Wbp2, Cldn4, Gabrb1, Ube3a, Adh1, Trerf1,
Fos, Tgfb1, Srebf1, Hspa8, Errfi1, Tacr1, Txnip, Tgfb3, Tspo, Ncoa1

Exact source: GO:0032570
